gastrulation variant WBPhenotype:0000047
Caenorhabditis elegans, WormEnrichr library RNAi Phenotypes WormBase 2018

Set type: genes associated with a phenotype

Genes (24):
arx-1, cbp-1, cdk-9, cmd-1, dsh-1, dsh-2, gad-1, hmp-1, hmp-2, hmr-1, K08E4.2, mig-5, mom-2, mom-5, pad-1, pop-1, sax-7, spt-4, spt-5, tat-5, tlf-1, ulp-2, Y52B11A.11, zoo-1
